Organism: Homo sapiens
Source: Harmonizome dataset DisGeNET Gene-Disease Associations (part 2 of 2)
Set type: disease
Association: gene-disease associations curated from genetic association studies
Measurement: genetic association by data aggregation from genome-wide association and other genetic association studies

Genes, continued:
MAP3K11, MAP3K13, MAP3K14, MAP3K2, MAP3K21, MAP3K5, MAP3K7, MAP3K8, MAP4K3, MAP4K4, MAP6, MAP7, MAPK1, MAPK10, MAPK11, MAPK12, MAPK14, MAPK3, MAPK7, MAPK8, MAPK9, MAPKAP1, MAPKAPK2, MAPRE1, MAPRE2,
MAPT, MARCHF1, MARCHF5, MARCHF8, MARCKS, MARCKSL1, MARCO, MARK2, MARK4, MARVELD1, MAS1, MASP2, MASTL, MAT1A, MAT2A, MAT2B, MATN2, MATR3, MAU2, MAVS, MAZ, MBD2, MBD4, MBD5, MBL2,
MBNL3, MBOAT7, MBTPS1, MBTPS2, MC4R, MCAM, MCAT, MCC, MCF2, MCL1, MCM10, MCM2, MCM3, MCM3AP, MCM4, MCM5, MCM6, MCM7, MCM8, MCM9, MCPH1, MCRS1, MCTS1, MCUR1, MDK,
MDM2, MDM4, ME1, MECOM, MECP2, MED1, MED15, MED19, MED23, MEF2A, MEF2C, MEF2D, MEFV, MEGF8, MEIS2, MELK, MEN1, MEOX2, MERTK, MEST, MET, METTL1, METTL13, METTL14, METTL3,
METTL8, MFAP1, MFF, MFGE8, MFN1, MFN2, MFSD2A, MGAT1, MGAT3, MGAT5, MGAT5B, MGLL, MGMT, MIA, MIA2, MIA3, MIB1, MICA, MICB, MIF, MIF4GD, MINDY4, MIP, MITF, MKI67,
MKNK1, MLC1, MLH1, MLH3, MLXIP, MLXIPL, MME, MMEL1, MMP1, MMP10, MMP11, MMP12, MMP13, MMP14, MMP15, MMP16, MMP2, MMP21, MMP23B, MMP26, MMP28, MMP3, MMP7, MMP8, MMP9,
MMRN1, MMUT, MNAT1, MNT, MNX1, MOB2, MOGAT2, MOK, MORC2, MOS, MPC1, MPC2, MPEG1, MPG, MPL, MPO, MPP2, MPRIP, MPST, MPV17L, MPZL1, MR1, MRC1, MRC2, MRE11,
MRO, MRPL24, MRPL28, MRPL58, MRPS11, MRPS18B, MRPS23, MRPS5, MRTFA, MS4A1, MSC, MSH2, MSH3, MSH5, MSH6, MSI1, MSI2, MSL2, MSLN, MSMB, MSN, MSRA, MSRB1, MST1, MST1R,
MT-CO1, MT-CO2, MT-CO3, MT-CYB, MT-ND1, MT-ND5, MT1A, MT1B, MT1E, MT1F, MT1G, MT1H, MT1M, MT1X, MT2A, MTA1, MTA2, MTA3, MTAP, MTBP, MTCL2, MTDH, MTF1, MTFP1, MTG1,
MTHFD1, MTHFD1L, MTHFD2, MTHFR, MTNR1A, MTOR, MTR, MTRR, MTSS1, MTSS2, MTTP, MTUS1, MTX1, MUC1, MUC13, MUC16, MUC2, MUC4, MUL1, MUS81, MUTYH, MVD, MVK, MVP, MXD1,
MXI1, MXRA8, MYADM, MYB, MYBBP1A, MYBL2, MYBPH, MYC, MYCBP, MYCL, MYCN, MYCT1, MYD88, MYDGF, MYH6, MYL12A, MYL12B, MYL6B, MYLIP, MYLK, MYO18B, MYO1E, MYO6, MYOF, MYRIP,
MZB1, MZF1, N4BP2L2, NAA10, NAA11, NAA40, NAAA, NABP1, NABP2, NAE1, NAF1, NAMPT, NANOG, NANOS2, NANS, NAP1L1, NASP, NAT1, NAT10, NAT2, NBN, NBPF3, NCAM1, NCAN, NCAPG,
NCAPG2, NCAPH, NCBP2AS2, NCK1, NCKAP1, NCKIPSD, NCOA1, NCOA2, NCOA3, NCOA5, NCOR1, NCOR2, NCR1, NCR2, NCR3, NCR3LG1, NCS1, NCSTN, NDC80, NDFIP1, NDP, NDRG1, NDRG2, NDRG3, NDUFA13,
NDUFB2, NECTIN1, NEDD4, NEDD4L, NEDD8, NEDD9, NEFH, NEFL, NEIL1, NEIL2, NEIL3, NEK2, NEK6, NEK7, NELFB, NELFE, NES, NET1, NEU1, NF2, NFASC, NFAT5, NFATC1, NFATC2, NFE2L1,
NFE2L2, NFE2L3, NFKB1, NFKBIA, NGB, NGF, NGFR, NHEJ1, NHERF1, NHERF2, NHS, NIBAN2, NID2, NKAP, NKAPL, NKD1, NKD2, NKRF, NKX3-1, NLK, NLN, NLRC3, NLRC4, NLRC5, NLRP12,
NLRP2, NLRP3, NLRX1, NME1, NME1-NME2, NME2, NMI, NNAT, NNMT, NOB1, NOC2L, NOD1, NOD2, NODAL, NOL3, NOLC1, NONO, NOP53, NOP58, NOS1, NOS2, NOS3, NOTCH1, NOTCH2, NOTCH3,
NOTCH4, NOTUM, NOVA1, NOX1, NOX4, NPAS1, NPAS2, NPC1L1, NPC2, NPEPPS, NPM1, NPRL2, NPTX1, NPY, NQO1, NR0B1, NR0B2, NR1D1, NR1H2, NR1H3, NR1H4, NR1I2, NR1I3, NR2C2, NR2F1,
NR2F2, NR2F6, NR3C1, NR3C2, NR4A1, NR4A2, NR4A3, NR5A2, NRAS, NRBP2, NRDC, NRF1, NRG1, NRIP1, NRP1, NRP2, NRSN2, NSD1, NSD2, NT5C2, NT5C3A, NT5E, NTM, NTN1, NTRK1,
NTRK2, NTRK3, NTS, NTSR1, NUAK1, NUAK2, NUCB1, NUCKS1, NUCLEOLIN, NUDT1, NUDT11, NUDT21, NUDT6, NUF2, NUP155, NUP37, NUP43, NUP62, NUP88, NUP98, NUPR1, NUS1, NUSAP1, NUTM1, NXF3,
NXT1, OAS1, OAS2, OAT, OBP2A, OCA2, OCIAD2, OCLN, OCM, ODC1, OGA, OGFR, OGG1, OGT, OIP5, OIT3, OLFM1, OLFM2, OLFML2A, OLFML2B, OLR1, ONECUT1, OPA1, OPCML, OPN1LW,
OPN1MW, OPN1MW2, OPN1SW, OPN3, OPN4, OPN5, OPRD1, OPRK1, OPRM1, OPRPN, OPTN, ORAI1, ORC1, ORM1, ORM2, OSBPL11, OSCP1, OSGIN1, OSM, OSMR, OSR1, OTC, OTUB1, OTUD7A, OTUD7B,
OTX1, OVOL2, OXA1L, OXCT1, OXGR1, P2RX1, P2RX2, P2RX3, P2RX4, P2RX5, P2RX6, P2RX7, P2RY1, P2RY11, P2RY2, P2RY4, P4HA2, P4HB, PA2G4, PABIR1, PABPC1, PABPC4, PADI1, PADI4, PAEP,
PAF1, PAFAH1B1, PAG1, PAK1, PAK2, PAK4, PAK5, PAK6, PAM, PAMR1, PANX1, PAPSS1, PAQR3, PARK7, PARP1, PARP10, PARP12, PARP14, PARP2, PARP9, PARPBP, PAWR, PAX5, PAX6, PAX8,
PAXIP1, PBK, PBLD, PBOV1, PBRM1, PBX3, PBXIP1, PC, PCBP1, PCBP2, PCBP4, PCDH10, PCDH17, PCDH18, PCDH19, PCDH20, PCDH9, PCK1, PCK2, PCLAF, PCNA, PCNT, PCSK7, PCSK9, PCYT1A,
PCYT1B, PDCD1, PDCD1LG2, PDCD4, PDCD5, PDCD6IP, PDE1B, PDE3B, PDE4A, PDE5A, PDE6D, PDGFA, PDGFB, PDGFC, PDGFD, PDGFRA, PDGFRB, PDGFRL, PDHA1, PDIA2, PDIA3, PDIK1L, PDK1, PDK2, PDK4,
PDLIM1, PDLIM3, PDLIM4, PDLIM5, PDLIM7, PDP1, PDPK1, PDPN, PDSS2, PDX1, PDXP, PDZD7, PDZK1IP1, PDZRN4, PEA15, PEBP1, PECAM1, PEG10, PEMT, PENK, PER1, PER2, PER3, PES1, PEX5,
PFAS, PFDN4, PFKFB3, PFKFB4, PFKL, PFKM, PFN1, PGAM1, PGAM5, PGBD3, PGC, PGD, PGF, PGK1, PGLYRP2, PGM1, PGP, PGR, PGRMC1, PGRMC2, PHB1, PHB2, PHEX, PHF2, PHF5A,
PHF6, PHF8, PHGDH, PHLDA1, PHLPP1, PHLPP2, PI15, PI4K2A, PI4KA, PIAS1, PIGK, PIGR, PIGS, PIGU, PIK3C2A, PIK3C2B, PIK3CA, PIK3CB, PIK3CD, PIK3CG, PIK3R1, PIK3R2, PIK3R3, PIM1, PIM2,
PIM3, PIN1, PINK1, PINX1, PITPNM3, PITX1, PITX2, PIWIL1, PIWIL2, PIWIL4, PKD2, PKD2L1, PKLR, PKM, PKMYT1, PKP1, PLA1A, PLA2G10, PLA2G15, PLA2G1B, PLA2G2A, PLA2G4A, PLA2G4D, PLA2G6, PLAAT4,
PLAC1, PLAC8, PLAG1, PLAT, PLAU, PLAUR, PLB1, PLCB1, PLCB2, PLCE1, PLCG1, PLCG2, PLEC, PLEKHM2, PLG, PLIN2, PLIN5, PLK1, PLK2, PLK3, PLK4, PLOD1, PLOD2, PLOD3, PLP2,
PLPP5, PLRG1, PLVAP, PLXDC1, PLXNA1, PLXNA2, PLXNA3, PMAIP1, PMEPA1, PML, PMPCA, PMPCB, PMS1, PMS2, PNKD, PNLIPRP3, PNMA1, PNN, PNO1, PNP, PNPLA2, PNPLA3, PNPT1, PNRC1, POFUT1,
POFUT3, POFUT4, POLD1, POLDIP2, POLDIP3, POLG, POLL, POLR1H, POLR2C, POLR2E, POLR2K, POMC, PON1, POPDC1, POR, POSTN, POT1, POTEF, POTEM, POU2AF1, POU2F1, POU3F1, POU3F3, POU4F1, POU5F1,
POU5F1B, PPAN, PPAN-P2RY11, PPARA, PPARD, PPARG, PPARGC1A, PPARGC1B, PPAT, PPDPF, PPIA, PPIB, PPIF, PPIG, PPIL1, PPIL3, PPIP5K1, PPM1A, PPM1D, PPM1F, PPM1K, PPOX, PPP1CA, PPP1CB, PPP1R11,
PPP1R12A, PPP1R13B, PPP1R13L, PPP1R15A, PPP1R1A, PPP1R2C, PPP1R3C, PPP1R8, PPP1R9A, PPP1R9B, PPP2CA, PPP2R1A, PPP2R1B, PPP2R2C, PPP2R2D, PPP2R3A, PPP4R3C, PPP5C, PPP6C, PPT1, PRAF2, PRAME, PRAP1, PRB2, PRC1,
PRDM1, PRDM2, PRDM5, PRDM8, PRDX1, PRDX2, PRDX3, PRDX4, PRDX5, PRDX6, PREX2, PRICKLE1, PRIMA1, PRKAA1, PRKAA2, PRKAB1, PRKACA, PRKACG, PRKAG2, PRKAR1A, PRKCA, PRKCB, PRKCD, PRKCE, PRKCI,
PRKCSH, PRKCZ, PRKD1, PRKDC, PRKN, PRL, PRLR, PRM3, PRMT1, PRMT5, PRMT6, PRMT9, PRNP, PROCR, PROK1, PROM1, PROM2, PROS1, PROX1, PRP4K, PRPF19, PRPF31, PRPF38B, PRPF4, PRPS1,
PRR11, PRRT2, PRRX1, PRRX2, PRSS22, PRSS3, PRSS55, PRSS8, PSAP, PSAT1, PSEN1, PSEN2, PSG2, PSG4, PSG5, PSG9, PSMA6, PSMB2, PSMB8, PSMC3, PSMC3IP, PSMC6, PSMD1, PSMD10, PSMD14,
PSMD2, PSMD4, PSMD7, PSMD8, PSMD9, PSME3, PSMG2, PSORS1C1, PSPC1, PSTPIP1, PTBP1, PTBP3, PTCH1, PTEN, PTGDR, PTGER1, PTGER2, PTGER4, PTGES, PTGR1, PTGS1, PTGS2, PTH, PTH1R, PTHLH,
PTK2, PTK2B, PTK7, PTMA, PTN, PTOV1, PTP4A1, PTP4A3, PTPA, PTPN1, PTPN11, PTPN12, PTPN13, PTPN14, PTPN18, PTPN2, PTPN22, PTPN3, PTPN4, PTPN6, PTPN9, PTPRC, PTPRD, PTPRH, PTPRN,
PTPRN2, PTPRO, PTPRT, PTPRU, PTS, PTTG1, PTX3, PUF60, PUS1, PVR, PXN, PYCARD, PYCR1, PYCR2, PYGL, PYGO2, PYROXD2, PZP, QRSL1, QSOX1, QTRT1, RAB10, RAB11A, RAB11FIP4, RAB14,
RAB17, RAB18, RAB1A, RAB23, RAB24, RAB25, RAB27A, RAB27B, RAB31, RAB34, RAB35, RAB3A, RAB3GAP1, RAB40AL, RAB40B, RAB5A, RAB5IF, RAB8A, RABAC1, RABEPK, RABGEF1, RABL3, RAC1, RAC2, RACGAP1,
RACK1, RAD23B, RAD51, RAD51AP1, RAD51D, RAD52, RAD54B, RAD54L, RAE1, RAF1, RALA, RALBP1, RALY, RAMP3, RAN, RANBP3, RAP1A, RAP1B, RAP2B, RAPH1, RARA, RARB, RARG, RARRES1, RARRES2,
RASA1, RASA3, RASAL1, RASAL2, RASD1, RASGRF1, RASGRP1, RASGRP3, RASSF1, RASSF10, RASSF5, RASSF6, RASSF7, RB1, RBBP4, RBBP5, RBBP7, RBFOX3, RBL2, RBM14, RBM19, RBM23, RBM3, RBM38, RBM39,
RBM4, RBM45, RBM5, RBM8A, RBMS3, RBMY1A1, RBMY1D, RBP1, RBP2, RBP4, RBP5, RBX1, RCAN1, RCE1, RCHY1, RCN2, RDH10, RDH11, RDH16, RDM1, RDX, RECK, RECQL, RECQL4, REEP5,
REG1A, REG3A, REL, RELA, RELB, RELN, REN, RENBP, RERG, REST, RET, RETN, RETREG1, REXO1, RFC3, RFC4, RFX1, RFX5, RGCC, RGMB, RGN, RGS17, RGS22, RGS4, RGS5,
RGS6, RHBDD1, RHBDF1, RHEB, RHO, RHOA, RHOB, RHOC, RHOD, RICTOR, RIGI, RIN1, RIN2, RING1, RIOX2, RIPK1, RIPK3, RIPK4, RIT1, RITA1, RLIM, RMDN1, RMDN2, RMDN3, RNASE3,
RNASE4, RNASEL, RND1, RND3, RNF157, RNF181, RNF187, RNF19A, RNF2, RNF38, RNF41, RNF43, RNF5, RNF6, RNF7, RNGTT, ROBO1, ROBO3, ROBO4, ROCK1, ROCK2, ROR1, ROR2, RORA, ROS1,
RPA1, RPA3, RPAIN, RPE, RPE65, RPGR, RPGRIP1L, RPIA, RPL10, RPL10A, RPL14, RPL17, RPL17-C18orf32, RPL23A, RPL24, RPL30, RPL35A, RPL36, RPL36A, RPL37A, RPL39L, RPL4, RPL41, RPL7A, RPL8,
RPLP0, RPN2, RPP14, RPRD1B, RPS10, RPS15A, RPS17, RPS19, RPS20, RPS24, RPS27, RPS27A, RPS3, RPS3A, RPS5, RPS6, RPS6KA1, RPS6KA2, RPS6KA3, RPS6KB1, RPSA, RRAD, RRAS2, RRBP1, RRM1,
RRM2, RRS1, RSF1, RSL1D1, RSPO2, RSPO3, RSU1, RTEL1, RTKN, RTKN2, RTL1, RTN3, RTN4, RTN4R, RTP3, RTRAF, RUMY2, RUNX1, RUNX2, RUNX3, RUSC1, RUVBL1, RUVBL2, RXRA, RYBP,
RYR2, S100A1, S100A11, S100A12, S100A14, S100A3, S100A4, S100A6, S100A8, S100A9, S100B, S1PR1, S1PR2, SAA1, SAA2, SAC3D1, SACK1A, SACK1D, SACK1H, SAFB, SAGE1, SALL3, SALL4, SAMD9L, SAMHD1,
SAMM50, SAMSN1, SARDH, SARNP, SARS1, SARS2, SART1, SART3, SASH1, SAT1, SAT2, SATB1, SATB2, SAV1, SCAF11, SCAI, SCAMP3, SCAP, SCARA3, SCARA5, SCARB1, SCD, SCD5, SCIN, SCLY,
SCN10A, SCO2, SCPEP1, SCRIB, SCT, SCTR, SCYL1, SDC1, SDC2, SDC3, SDCBP, SDHA, SDHB, SDHC, SDHD, SDK1, SDS, SEA, SEC14L2, SEC23IP, SEC62, SELE, SELENBP1, SELENOI, SELENOK,
SELENOM, SELENOP, SELENOS, SELL, SELP, SEMA3A, SEMA3B, SEMA3C, SEMA4A, SEMA4C, SEMA6A, SEMG1, SENP1, SENP2, SENP5, SENP6, SENP7, SENP8, SEPTIN11, SEPTIN2, SEPTIN4, SEPTIN6, SEPTIN7, SEPTIN9, SERBP1,
SERINC1, SERINC2, SERPINA1, SERPINA3, SERPINA4, SERPINA5, SERPINA6, SERPINA7, SERPINB1, SERPINB2, SERPINB3, SERPINB4, SERPINB5, SERPINB6, SERPINC1, SERPINE1, SERPINF1, SERPING1, SERPINH1, SERPINI1, SERTAD2, SERTM2, SESN2, SESN3, SET,
SETD1B, SETD2, SETD3, SETD7, SETDB1, SEZ6L2, SF3B1, SF3B2, SF3B3, SF3B4, SF3B6, SFN, SFPQ, SFRP1, SFRP2, SFRP4, SFRP5, SGK1, SGK2, SGK3, SGO1, SGSM3, SH2B1, SH2D4A, SH2D5,
SH3BGRL3, SH3BP1, SH3BP4, SH3GLB1, SH3PXD2A, SHBG, SHC1, SHC3, SHCBP1, SHH, SHMT1, SHMT2, SHOX2, SHPRH, SIAH1, SIAH2, SIDT1, SIGMAR1, SIK1, SIM2, SIN3A, SIN3B, SIRT1, SIRT2, SIRT3,
SIRT4, SIRT5, SIRT6, SIRT7, SIVA1, SIX1, SIX2, SIX3, SKA1, SKA3, SKIC2, SKP2, SLAIN1, SLAMF1, SLBP, SLC10A1, SLC11A2, SLC12A2, SLC12A3, SLC12A9, SLC13A5, SLC15A1, SLC15A2, SLC16A1, SLC16A3,
SLC16A4, SLC17A5, SLC18A2, SLC1A1, SLC1A3, SLC1A5, SLC22A1, SLC22A10, SLC22A16, SLC22A17, SLC22A3, SLC22A5, SLC22A7, SLC25A1, SLC25A10, SLC25A11, SLC25A12, SLC25A13, SLC25A16, SLC25A20, SLC25A21, SLC25A3, SLC25A37, SLC25A47, SLC25A5,
SLC25A51, SLC26A3, SLC26A5, SLC26A6, SLC27A5, SLC28A1, SLC29A2, SLC2A1, SLC2A2, SLC2A4, SLC2A5, SLC2A9, SLC30A1, SLC31A1, SLC33A1, SLC34A2, SLC35A1, SLC35A4, SLC35C1, SLC37A4, SLC38A1, SLC38A4, SLC39A14, SLC39A4, SLC39A6,
SLC3A2, SLC46A3, SLC4A1, SLC4A2, SLC52A1, SLC52A2, SLC5A1, SLC5A2, SLC5A5, SLC5A8, SLC67A1, SLC6A19, SLC6A2, SLC6A3, SLC6A4, SLC6A5, SLC6A8, SLC7A1, SLC7A11, SLC7A2, SLC7A5, SLC7A8, SLC8A1, SLC9A1, SLC9C1,
SLCO1B1, SLCO1B3, SLCO2A1, SLCO2B1, SLCO3A1, SLCO6A1, SLIT2, SLIT3, SLPI, SLU7, SMAD1, SMAD2, SMAD3, SMAD4, SMAD5, SMAD6, SMAD7, SMARCA1, SMARCA2, SMARCA4, SMARCA5, SMARCE1, SMC1A, SMC3, SMC4,
SMC5, SMG1, SMN1, SMN2, SMO, SMOC2, SMOX, SMPD2, SMPD3, SMR3B, SMUG1, SMURF1, SMYD2, SMYD3, SMYD5, SNAI1, SNAI2, SNAP23, SNAPIN, SNCA, SNCG, SND1, SNRPA, SNW1, SNX5,
SOAT1, SOAT2, SOCS1, SOCS2, SOCS3, SOCS5, SOCS6, SOD1, SOD2, SORBS1, SORBS2, SORBS3, SORD, SOS1, SOX1, SOX10, SOX11, SOX12, SOX17, SOX18, SOX2, SOX30, SOX4, SOX5, SOX6,
SOX7, SOX8, SOX9, SP1, SP3, SP6, SPAAR, SPAG11A, SPAG11B, SPAG5, SPAG9, SPANXC, SPARC, SPARCL1, SPART, SPATA2, SPC24, SPC25, SPDEF, SPDYA, SPEN, SPG7, SPHK1, SPHK2, SPHKAP,
SPIB, SPIN1, SPINK1, SPINK13, SPINK7, SPINT1, SPINT2, SPOCK1, SPON2, SPOP, SPP1, SPP2, SPPL3, SPRED1, SPRED2, SPRTN, SPRY1, SPRY2, SPRY4, SPRYD4, SPTB, SPTBN1, SPTBN2, SPTLC2, SPTY2D1,
SPZ1, SQLE, SQSTM1, SRA1, SRC, SRCIN1, SRD5A2, SREBF1, SREBF2, SRF, SRGN, SRI, SRM, SRP9, SRPK1, SRPK2, SRPRB, SRPX, SRPX2, SRRM2, SRRT, SRSF1, SRSF2, SRSF3, SRSF5,
SRY, SSBP2, SSR3, SSRP1, SST, SSTR1, SSTR2, SSTR3, SSTR4, SSTR5, SSX1, SSX2, SSX2B, SSX5, ST14, ST18, ST3GAL3, ST3GAL4, ST3GAL5, ST3GAL6, ST6GAL1, ST7, ST7L, ST8SIA4, STAB1,
STAB2, STAM, STAM2, STARD13, STAT1, STAT2, STAT3, STAT4, STAT5A, STAT5B, STAT6, STATH, STC1, STC2, STEAP3, STEAP4, STIM1, STING1, STIP1, STK10, STK11, STK17B, STK26, STK3, STK33,
STK4, STMN1, STOML2, STPG4, STRAP, STS, STX17, STYK1, SUB1, SUCO, SUGP1, SULF1, SULF2, SULT1A1, SULT1A3, SULT1E1, SULT2A1, SULT2B1, SUMO1, SUMO2, SUMO3, SUMO4, SUPT20H, SUV39H1, SUV39H2,
SUZ12, SVBP, SVIL, SYBU, SYCE1L, SYF2, SYK, SYNE1, SYNE2, SYNJ2BP, SYNM, SYP, SYPL1, SYT1, SYT7, SYTL2, SYVN1, TAB3, TAC1, TACC2, TACC3, TACSTD2, TAF1, TAF9, TAFAZZIN,
TAGLN, TAGLN2, TAL1, TALDO1, TAMALIN, TAOK2, TAP1, TAP2, TARBP1, TAS2R13, TAS2R38, TASP1, TAT, TATDN1, TBC1D9, TBCA, TBK1, TBL1X, TBL1XR1, TBP, TBPL1, TBX1, TBX2, TBX21, TBX3,
TBX5, TBXA2R, TCEA1, TCF12, TCF19, TCF21, TCF3, TCF4, TCF7, TCF7L1, TCF7L2, TCFL5, TCIM, TCIRG1, TCL1A, TCL1B, TCN1, TCOF1, TCP1, TCP10L, TDO2, TDRD5, TEAD1, TEDC2, TEK,
TENM1, TENM3, TENT2, TENT5C, TEP1, TERF1, TERF2, TERF2IP, TERT, TET1, TET2, TET3, TEX10, TEX101, TEX11, TEX35, TF, TFAM, TFAP2A, TFAP2B, TFAP2C, TFAP4, TFCP2, TFDP1, TFDP2,
TFDP3, TFF1, TFF3, TFIP11, TFPI, TFPI2, TFR2, TFRC, TGFA, TGFB1, TGFB1I1, TGFB2, TGFB3, TGFBI, TGFBR1, TGFBR2, TGFBR3, TGFBRAP1, TGM2, TGM3, TH, THAP11, THBD, THBS1, THBS2,
THBS4, THEM4, THOC5, THOP1, THPO, THRA, THRAP3, THRB, THRSP, THY1, TIA1, TIAM1, TIAM2, TICAM2, TICRR, TIE1, TIGAR, TIGIT, TIMD4, TIMELESS, TIMM8A, TIMP1, TIMP2, TIMP3, TIMP4,
TINAG, TINAGL1, TINCR, TINF2, TIPE1, TIPE2, TIPRL, TJP1, TJP2, TK1, TKT, TKTL1, TKTL2, TLK1, TLK2, TLL1, TLN1, TLN2, TLNRD1, TLR1, TLR2, TLR3, TLR4, TLR5, TLR7,
TLR9, TLX3, TM4SF1, TM4SF4, TM4SF5, TM6SF2, TM7SF2, TMBIM6, TMED10, TMED3, TMED5, TMED6, TMED7, TMED7-TICAM2, TMEM100, TMEM165, TMEM176A, TMEM70, TMEM74, TMEM9, TMEM98, TMOD3, TMOD4, TMPRSS13, TMPRSS4,
TMPRSS6, TMSB10, TMSB4X, TMUB1, TNC, TNF, TNFAIP3, TNFAIP8, TNFRSF10A, TNFRSF10B, TNFRSF10C, TNFRSF11A, TNFRSF11B, TNFRSF12A, TNFRSF14, TNFRSF18, TNFRSF1A, TNFRSF1B, TNFRSF25, TNFRSF4, TNFRSF6B, TNFRSF9, TNFSF10, TNFSF11, TNFSF13,
TNFSF13B, TNFSF14, TNFSF15, TNFSF9, TNIP1, TNIP2, TNK2, TNKS, TNNI3, TNPO1, TNPO3, TNS3, TOB2, TOMM34, TONSL, TOP1, TOP2A, TOR1AIP1, TOX, TP53, TP53AIP1, TP53BP1, TP53BP2, TP53I11, TP53INP1,
TP63, TP73, TPD52, TPH1, TPI1, TPM3, TPO, TPP1, TPPP2, TPTEP2-CSNK1E, TPX2, TRA2A, TRADD, TRAF2, TRAF3, TRAF4, TRAF5, TRAF6, TRAF7, TRAIP, TRAM1, TRAPPC14, TRARG1, TRAT1, TRDMT1,
TREH, TREM1, TREM2, TREX1, TRIAP1, TRIB1, TRIB3, TRIM11, TRIM13, TRIM14, TRIM16, TRIM21, TRIM23, TRIM24, TRIM25, TRIM26, TRIM27, TRIM28, TRIM29, TRIM3, TRIM31, TRIM33, TRIM35, TRIM44, TRIM50,
TRIM52, TRIM55, TRIM58, TRIM59, TRIM63, TRIM65, TRIM66, TRIM7, TRIM71, TRIO, TRIP10, TRIP13, TRIP6, TRMT6, TRO, TROAP, TRPC1, TRPC6, TRPM7, TRPV1, TRPV2, TRPV4, TRPV6, TRRAP, TSC1,
TSC2, TSG101, TSGA10, TSHB, TSHR, TSHZ1, TSLP, TSN, TSPAN1, TSPAN15, TSPAN31, TSPAN8, TSPO, TSPY1, TSPY10, TSPY3, TSPYL2, TSPYL5, TST, TTC23, TTC36, TTF1, TTK, TTL, TTLL1,
TTN, TTPA, TTR, TUBA1B, TUBA1C, TUBA8, TUBB2A, TUBB6, TUFT1, TUG1, TULP1, TUSC1, TUSC3, TWIST1, TWIST2, TWSG1, TXLNA, TXN, TXN2, TXNDC12, TXNDC5, TXNDC9, TXNIP, TXNRD1, TXNRD2,
TXNRD3, TYK2, TYMP, TYMS, TYRO3, UACA, UAP1, UAP1L1, UBA3, UBAP2, UBAP2L, UBC, UBD, UBE2A, UBE2B, UBE2C, UBE2D1, UBE2E2, UBE2F, UBE2H, UBE2I, UBE2J2, UBE2K, UBE2L3, UBE2M,
UBE2N, UBE2Q1, UBE2S, UBE2T, UBE2Z, UBE3A, UBE3C, UBE4B, UBXN2B, UCHL1, UCHL5, UCK1, UCK2, UCKL1, UCN, UCP1, UCP2, UFC1, UFL1, UGCG, UGP2, UGT1A1, UGT1A10, UGT1A7, UGT1A9,
UGT2B15, UGT2B28, UGT2B4, UGT2B7, UGT8, UHMK1, UHRF1, UHRF2, ULBP1, ULK1, UMPS, UNC119, UNC50, UNC5A, UNG, UPB1, UPF1, UQCRB, UQCRFS1, UQCRH, UQCRQ, URGCP, URI1, UROC1, UROD,
USF1, USF2, USP10, USP11, USP14, USP16, USP18, USP2, USP21, USP22, USP27X, USP30, USP39, USP4, USP5, USP7, USP9X, UTP6, UTRN, UTS2, UTS2R, UVRAG, VAC14, VANGL1, VASH1,
VASH2, VASN, VASP, VAV1, VAV3, VBP1, VCAM1, VCAN, VCL, VCP, VCX, VDAC1, VDAC3, VDR, VEGFA, VEGFB, VEGFC, VEGFD, VGLL4, VHL, VIL1, VIM, VIP, VIPR1, VIPR2,
VIRMA, VKORC1, VMP1, VPS33B, VPS35L, VPS37A, VPS4A, VPS51, VPS53, VPS54, VRK1, VSIG4, VSIR, VTA1, VTCN1, VTN, VWCE, VWF, WAS, WASF1, WASF2, WASL, WBP2, WDR12, WDR18,
WDR19, WDR5, WDR62, WDR76, WEE1, WFDC1, WIF1, WIPF2, WLS, WNK1, WNK2, WNT1, WNT10B, WNT11, WNT2, WNT3, WNT3A, WNT4, WNT5A, WRAP53, WT1, WTAP, WWC2, WWOX, WWP1,
WWTR1, XAF1, XAGE1B, XBP1, XCL1, XCL2, XCR1, XDH, XIAP, XPA, XPC, XPO1, XPO4, XPO5, XPOT, XPR1, XRCC1, XRCC3, XRCC4, XRCC5, XRCC6, YAP1, YBX1, YEATS4, YES1,
YIPF2, YTHDC2, YTHDF1, YTHDF2, YWHAQ, YWHAZ, YY1, YY1AP1, ZAR1, ZBP1, ZBTB11, ZBTB20, ZBTB24, ZBTB7A, ZC3H14, ZC3H15, ZC3HAV1, ZCCHC13, ZCCHC4, ZCRB1, ZDHHC2, ZEB1, ZEB2, ZFAND5, ZFHX3,
ZFP36, ZFP42, ZFPM2, ZFX, ZG16, ZGPAT, ZHX1, ZHX2, ZIC1, ZIC2, ZIC4, ZIC5, ZIK1, ZKSCAN1, ZKSCAN4, ZMIZ1, ZMYM2, ZMYND10, ZMYND19, ZNF148, ZNF154, ZNF185, ZNF197, ZNF217, ZNF23,
ZNF233, ZNF236, ZNF24, ZNF267, ZNF300, ZNF32, ZNF331, ZNF382, ZNF384, ZNF398, ZNF410, ZNF418, ZNF443, ZNF479, ZNF503, ZNF652, ZNF654, ZNF667, ZNF687, ZNF689, ZNF717, ZNF774, ZNFX1, ZNRD2, ZRANB1,
ZSCAN1, ZWINT, ZYX

Gene set: Liver Carcinoma
A liver cancer that has_material_basis_in epithelial cells. (Human Disease Ontology, DOID_686)
Link: https://www.disgenet.org/browser/0/1/0/C2239176
